U6 snRNP
Dictyostelium discoideum, Gene Ontology annotations

A ribonucleoprotein complex that contains small nuclear RNA U6, the Lsm2-8 heptameric ring complex, as well as several proteins that are unique to the U6 snRNP, most of which remain associated with the U6 snRNA both while the U6 snRNP is free or assembled into the U4/U6 snRNP or into a series of spliceosomal complexes.

Identifier: GO:0005688
Synonyms: snRNP U6
Parent terms: is a spliceosomal snRNP complex
Aspect: cellular component
Evidence codes: IBA biological aspect of ancestor; IEA electronic annotation; ISS sequence or structural similarity

Genes annotated directly (2):
- lsm8 (LSM domain-containing protein): part of, IEA; ISS; IBA
- lsm3 (LSM domain-containing protein): part of, ISS

Genes annotated directly: part of, ISS; IBA (5):
lsm7, lsm5, lsm2, lsm4, lsm6
